# ESTROPIPATE

Organism: Homo sapiens
Source: DGIdb

Targets (9):
- ESR1 (estrogen receptor 1): agonist; ChEMBL, TTD
- SLCO3A1 (solute carrier organic anion transporter family member 3A1): GuideToPharmacology
- VDR (vitamin D receptor): DTC
- SLCO2B1 (solute carrier organic anion transporter family member 2B1): GuideToPharmacology
- SLCO1B1 (solute carrier organic anion transporter family member 1B1): inhibitor; GuideToPharmacology
- SLCO1C1 (solute carrier organic anion transporter family member 1C1): GuideToPharmacology
- RAPGEF3 (Rap guanine nucleotide exchange factor 3): DTC
- SLCO4A1 (solute carrier organic anion transporter family member 4A1): GuideToPharmacology
- SLCO1A2 (solute carrier organic anion transporter family member 1A2): GuideToPharmacology
